# A-315456

Organism: Homo sapiens
Source: DGIdb

Targets (5):
- CYP3A4 (cytochrome P450 family 3 subfamily A member 4): DTC
- CYP1A2 (cytochrome P450 family 1 subfamily A member 2): DTC
- CYP2C9 (cytochrome P450 family 2 subfamily C member 9): DTC
- CYP2C19 (cytochrome P450 family 2 subfamily C member 19): DTC
- CYP2D6 (cytochrome P450 family 2 subfamily D member 6 (gene/pseudogene)): DTC
